ethanolamine-phosphate cytidylyltransferase activity
Dictyostelium discoideum, Gene Ontology annotations

Catalysis of the reaction: CTP + ethanolamine phosphate = diphosphate + CDP-ethanolamine.

Identifier: GO:0004306
Synonyms: CTP:ethanolamine-phosphate cytidylyltransferase activity; phosphoethanolamine cytidylyltransferase activity
Parent terms: is a cytidylyltransferase activity
Aspect: molecular function
Evidence codes: IBA biological aspect of ancestor; IEA electronic annotation; ISS sequence or structural similarity

Genes annotated directly (1):
- pctA (cytidylyltransferase domain-containing protein): enables, IEA; ISS; IBA
